# cardiolipin biosynthetic process

Organism: Homo sapiens
Source: Harmonizome dataset GO Biological Process Annotations 2023
Set type: biological process
Association: gene-biological process associations from curated gene annotations
Measurement: association by literature curation

The chemical reactions and pathways resulting in the formation of cardiolipin, 1,3-bis(3-phosphatidyl)glycerol. (Gene Ontology, GO_0032049)

Genes (8):
CRLS1 SLC27A1 PGS1 PLSCR3 TAFAZZIN PLA2G6 PTPMT1 TAMM41

Link: http://amigo.geneontology.org/amigo/term/GO_0032049
